Organism: Mus musculus
Source: UniBind robust binding sites (part 3 of 5)
Method: ChIP-seq peaks with a well-placed motif match, within 1000 bases of a transcription start site; from most of the collection's experiments

Genes with a site, most supported first, continued:
Cfap36, Nsg2, Sh3pxd2b, Ubtd2, Dock2, Cnot6, Rnf130, Tbc1d9b, Rufy1, Rmnd5b, Jade2, G3bp1, Mrpl22, Lypd8, H2bc26, Iba57, 2310033P09Rik, ENSMUSG00000072898, Or2w25, Nt5m, Pemt, Drg2, Rnf112, Gm27194, Zfp286,
Tvp23b, Trp53, Tmem256, Neurl4, Psmb6, Pld2, ENSMUSG00000072768, Spag7, Derl2, Mis12, ENSMUSG00000084599, Atp2a3, Gm28180, Serpinf2, Nufip2, Gm10277, Sez6, Mir7653, Sarm1, Ksr1, Evi2b, Gm25867, Suz12, Rhbdl3, Cdk5r1,
C030013C21Rik, Lig3, Gm11423, Trim37, Gm11491, ENSMUSG00000096205, Mtmr4, Scpep1, Trim25, Eme1, Gm11541, Itga3, Atp5mc1, Mrpl45, Mllt6, Mien1, Gm12352, Top2a, Acly, Vps25, Coa3, Cntd1, Slc25a39, Kif18b, Map3k3,
Cep112, Map2k6, Ttyh2, Cd300lb, Nt5c, Mif4gd, Srp68, Mfsd11, Srsf2, Gm11732, Tmc8, Rptoros, Baiap2, Gm11767, Slc38a10, ENSMUSG00000085636, P4hb, Adcy3, Itsn2, Gm3625, Ldah, Sdc1, Laptm4a, Ttc32, Pdia6,
1700030C10Rik, Gm25821, ENSMUSG00000066553, Cbll1, Hbp1, Nova1, Strn3, Nubpl, Gm47552, Mia2, Sertad4b-ps, Churc1, Gpx2, Zfp36l1, Gm47767, Actn1, Smoc1, Gm49654, ENSMUSG00000113776, Gm48709, Gpatch2l, Vash1, Tmed8, Samd15, Sptlc2,
Gm47439, Calm1, Rps6ka5, Gpr68, Btbd7, Serpina3f, Serpina3i, Ccnk, Setd3, Wars1, Wdr25, Mir323, Mir758, Mir1197, ENSMUSG00000093224, Mir380, Dync1h1, Gm35558, Zfp839, Gm48248, Coa8, Bag5, Gm47474, Ighv8-3, Esyt2,
Gm48079, Cdca7l, Sp4, Larp4b, Cdk13, Yae1d1, Gm48778, Trim27, Zscan12, H3c11, ENSMUSG00000113440, ENSMUSG00000105109, H3c8, H4c6, H3c6, ENSMUSG00000087173, 1700011B04Rik, ENSMUSG00000114329, ENSMUSG00000100760, Gm47732, Gm47734, ENSMUSG00000085759, Phactr1, Gfod1, Dek,
Cks2, ENSMUSG00000113399, ENSMUSG00000113737, Nfil3, Sptlc1, Tspan17, Tmed9, Qng1, ENSMUSG00000113459, Ercc6l2, Cdc14b, Uqcrb, Ramacl, Zfp712, ENSMUSG00000114516, Gm17039, Gm28044, Zfp953, Zfp729a, ENSMUSG00000114923, Mrpl36, Arb2a, Ccnh, Msh3, Tent2,
Gm5086, ENSMUSG00000097828, Ccdc125, Slc30a5, Ppwd1, Cenpk, Gpbp1, Arl15, Mrps30, ENSMUSG00000097411, Paip1, ENSMUSG00000089785, Nudt13, Chchd1, ENSMUSG00000097577, Camk2g, Gm30108, Zmiz1, Gm47920, ENSMUSG00000114785, Itih3, Glt8d1, Spcs1, Ercc6, Gm17110,
Ptger2, Styx, Ddhd1, Mir5131, Cgrrf1, ENSMUSG00000061510, Mapk1ip1l, ENSMUSG00000114977, Arhgef40, Zfp219, Mettl3, Trav15-1-dv6-1, Traj49, Ap1g2, ENSMUSG00000114820, Ift88, Ska3, Mrpl57, Ebpl, Kpna3, 9930012K11Rik, Lpar6, Tsc22d1, ENSMUSG00000115821, Rap2a,
Drosha, 6030458C11Rik, ENSMUSG00000115204, Cmbl, Ncald, Med30, Taf2, Dscc1, Deptor, Gm15943, Fbxo32, Ndufb9, Tatdn1, Gm36677, Pvt1, ENSMUSG00000098998, Gm17035, Trappc9, Dennd3, Slc45a4, Scrib, Puf60, Lrrc14, Recql4, Rpl8,
Ncf4, Gga1, Mief1, 8430426J06Rik, Zc3h7b, Polr3h, Xrcc6, Pheta2, n-R5s41, Ndufa6, Arfgap3, Nup50, 5031439G07Rik, Lncppara, Trmu, Gm49548, Brd1, Selenoo, Ncaph2, Lmf2, Yaf2, Pus7l, Irak4, Endou, Spats2,
Prpf40b, Lima1, Gm49494, Tmt1a, I730030J21Rik, Slc4a8, Smug1, Cbx5, Gpr84, Hmox2, Mir6364, Gm1600, Nubp1, Clec16a, ENSMUSG00000093897, Txndc11, Ercc4, Marf1, Nde1, Snai2, Yars2, Camk2n2, Polr2h, Eif4a2, Rtp4,
Cpn2, Nrros, Slc12a8, Pdia5, Cd86, Cox17, ENSMUSG00000095464, Gm49734, Cd200r1, Btla, Gm49771, ENSMUSG00000064932, Gm49576, Nsun3, Gbe1, Nrip1, Scaf4, ENSMUSG00000085329, Prdm15, 3300005D01Rik, Ezr, Sft2d1, 4930506C21Rik, Gm49987, Slc22a1,
Riok2, Gm53028, Zfp213, Kremen2, Flywch1, Amdhd2, Rnps1, D330041H03Rik, Tsc2, Nthl1, Msrb1, Mapk8ip3, Clcn7, Uqcc4, Hmga1, Gm49774, Rps10, ENSMUSG00000087387, Gm49804, ENSMUSG00000002250, Cdkn1a, Wdr4, Gm50103, Gm49999, Notch3,
Akap8, Zfp871, ENSMUSG00000091968, Tap2, Gm20496, Cfb, Tmem151b, 4930542M03Rik, Gm41584, Vegfa, Tjap1, Dnph1, Chaf1a, Sema6b, Ranbp3, Dennd1c, Fbxl17, Lpin2, Srd5a2, Fez2, Cdc42ep3, Cdkl4, Ppm1b, 1110020A21Rik, Pigf,
Cript, Socs5, 0610012D04Rik, ENSMUSG00000092549, Gm1976, Bambi, Mtpap, Zfp438, Esco1, Gypc, Gm50399, Pura, Dele1, 1700086O06Rik, Gm5820, Dcp2, Dmxl1, Csnk1g3, ENSMUSG00000088617, Gramd2b, Chsy3, Iigp1, Hmgxb3, Csnk1a1, Nedd4l,
Impa2, Spire1, Cep192, 4930549G23Rik, Me2, Mbd1, Epg5, Slc14a1, Adnp2, 2210420H20Rik, Gm50356, ENSMUSG00000109923, 1810055G02Rik, Gm36608, Gm2141, Ndufv1, Pold4, Pcx, Top6bl, Capn1, Gpr137, Bad, Macrod1, Zbtb3, Ttc9c,
Bscl2, Snora57, 1810009A15Rik, Mir5136, Gm49416, Incenp, Gm50324, ENSMUSG00000118100, Ms4a7, Gm45116, 2410080I02Rik, Ptar1, Gm50308, Gm50378, 4931403E22Rik, Rfx3, ENSMUSG00000100075, Ranbp6, Mir3970, Rnls, A830019P07Rik, Slc35g1, Ccnj, Frat2, Pgam1,
Ldb1, Fbxl15, Arl3, Sfxn2, Wbp1l, Gm50339, Mxi1, Dclre1a, Nhlrc2, Ccdc186, Ablim1, Atrnl1, Nanos1, Gm23691, Frmd4a, ENSMUSG00000083900, Mindy3, Mir511, Arl5b, Nsun6, Ehmt1, Gm24875, Paxx, Nacc2, Dnlz,
Notch1, ENSMUSG00000082951, Slc2a6, Gm13393, Ntng2, 6530402F18Rik, Urm1, Fubp3, Abl1, Golga2, Swi5, Ptges2, Fpgs, Cdk9, Mir2861, Mir3960, Gapvd1, Gm24905, Rabgap1, Zbtb26, Dennd1a, Psmb7, Zeb2os, ENSMUSG00000098566, Epc2,
ENSMUSG00000085357, Nmi, Galnt3, Gm37747, Hat1, Sp3os, Ift70b, Plekha3, ENSMUSG00000081801, Clp1, Ypel4, Slc43a3, Psmc3, Gm13778, Nr1h3, Ddb2, Alkbh3os1, Ttc17, Traf6, Commd9, Apip, Pdhx, Slc12a6, ENSMUSG00000096764, Katnbl1,
Fmn1, ENSMUSG00000105821, Arhgap11a, Zfp770, Cdin1, Gm13977, Knl1, Rad51, Rmdn3, Ino80, Golm2, B2m, Cep152, Shc4, Eid1, Usp8, Astl, Gm14009, Gm56350, Gm25703, Pcna, ENSMUSG00000087377, Snrpb2, Naa20, Zfp442,
Scrt2, Csnk2a1, 6820408C15Rik, Zcchc3, Tm9sf4, Eif2s2, Itch, Pigu, Mir695, Edem2, Cep250, Spag4, Sla2, Fitm2, ENSMUSG00000053353, Ywhab, Tomm34, Sdc4, Wfdc2, Dnttip1, Wfdc3, Acot8, Zswim3, Cd40, Ocstamp,
Prex1, Nfatc2, Aurka, Cstf1, Prelid3b, Tpd52l2, Zbtb10, Snx16, Rbis, Gpr160, Zmat3, Hspa4l, Gm2011, 6430590A07Rik, Jade1, ENSMUSG00000102715, Gm38000, Gmps, Rsrc1, Fgg, Fga, Fgb, Dclk2, Mettl25b, Isg20l2,
Ubqln4, Lamtor2, Thbs3, Mtx1, Zbtb7b, Pmvk, 4632404H12Rik, Atp8b2, Jtb, S100a10, Rfx5, Pi4kb, Prune1, Mrps21, C920021L13Rik, H2ac20, ENSMUSG00000106431, Gphr, Gja5, Man1a2, Cd2, Gm42939, Rsbn1, ENSMUSG00000089999, Dennd2d,
Lamtor5, Strip1, ENSMUSG00000078604, Atxn7l2, Taf13, Rnpc3, Rtca, Sass6, Trmt13, Gm43285, Mettl14, Gm22713, Snora24, ENSMUSG00000104960, Ostc, Gm4861, Odf2l, Znhit6, Dnai3, Cfap418, ENSMUSG00000106355, Plekhf2, Gm11827, Decr1, Pnisr,
Coq3, Epha7, Map3k7, Mdn1, ENSMUSG00000081592, C9orf72, ENSMUSG00000084828, Aco1, 1700055D18Rik, Zbtb5, ENSMUSG00000085876, Tex10, Lexis1, Fktn, Klf4, Txn1, ENSMUSG00000073843, Cdc26, Prpf4, Col27a1, Kdm4c, ENSMUSG00000085482, Gm5860, Gm11264, Haus6,
Mir31, Jun, Gm28096, Itgb3bp, Gm24468, Dynlt5, Mier1, Oma1, Lrrc42, Ift25, Txndc12, Cmpk1, Gm24045, Ipp, Rnf220, P3h1, AU022252, Gm8439, Exo5, Zmpste24, Gm12915, Tlr12, Phc2, Zbtb8a, Taf12,
Rab42, Snhg12, Snora44, ENSMUSG00000064949, ENSMUSG00000080615, Med18, Sesn2, Ppp1r8, Ahdc1, Wasf2, Map3k6, Zfp593, Stmn1, ENSMUSG00000092812, Aunip, Ldlrap1, Eif4g3, ENSMUSG00000086960, Sdhb, Epha2, Efhd2, Gm29367, Vps13d, Thap3, Cdk11b,
Gm16023, Tnfrsf4, Gatad1, Krit1, Ankib1, Gm29254, Armc10, Fbxl13, Pmpcb, ENSMUSG00000106269, Srpk2, ENSMUSG00000086769, Nub1, Rbm33, Dnajb6, ENSMUSG00000053121, Selenoi, Preb, ENSMUSG00000107277, Gm43851, Gm42507, Gm43020, 5830416I19Rik, Pgm2, Wdr19,
Lias, Rpl9, Gm43769, Guf1, ENSMUSG00000107291, Tec, ENSMUSG00000072852, ENSMUSG00000106783, Ythdc1, Cxcl1, Rchy1, Thap6, Odaph, Uso1, Nup54, Antxr2, Gm42759, Gm8041, Prdm8, Cops4, ENSMUSG00000087786, Slc10a6, Gbp9, Glmn, Rpap2,
Gm43592, Rpl5, Pigg, Gm43081, Ep400, Gm15559, Pus1, ENSMUSG00000104576, Lhfpl7, Coro1c, Gm9936, 4930401G09Rik, Gm13832, Rplp0, Gm14508, Vsig10, ENSMUSG00000072688, Rasal1, Gm15749, Hectd4, Acad12, AI480526, Gm15747, Gm42907, Gm15751,
Gm37939, Abcb9, Ncor2, Slc15a4, Gm43474, Ncf1, Por, Ywhag, Ssc4d, Tfr2, Mospd3, ENSMUSG00000105408, Lrch4, Trappc14, 6330418K02Rik, Zfand2a, Eif3b, Wipi2, Zfp316, BC030343, Ccz1, ENSMUSG00000093856, Zkscan5, Rpl21, ENSMUSG00000107271,
Gm20488, Stard13, Asb4, Sem1, C1galt1, Umad1, Tmem106b, Calu, Cep41, Akr1b8, Cyren, Creb3l2, Ift56, Klrg2, Kdm7a, Gm49041, Trbv5, Trbv19, Trbj2-1, Trbj2-3, Trbj2-4, Trbj2-5, Trbj2-7, Trbj2-6, Rny1,
ENSMUSG00000108117, C530044C16Rik, Hoxa1, Hotairm1, ENSMUSG00000098537, Smarcad1, Gm25260, Igkc, Rnf103, Polr1a, Ptcd3, Gm26628, Suclg1, Mrpl19, Mogs, Bola3, Zfp638, Gm33024, Spr, Sfxn5, Alms1, Snrpg, Tia1, Gfpt1, Sec61a1,
Gm44430, Slc41a3, ENSMUSG00000097693, 1810044D09Rik, Arl6ip5, Gm20705, Gm44169, Crbn, Edem1, Rad18, Gm44079, Csgalnact2, Fbxl14, Ccdc77, Hdhd5, Lpcat3, Ptpn6, Gm20531, Gm47861, Gm44958, Lrp6, Borcs5, Crebl2, H2aj, ENSMUSG00000105415,
Recql, Golt1b, ENSMUSG00000107839, Gm31108, Etnk1, Klhl42, Caprin2, Myadm, ENSMUSG00000107985, Eps8l1, Zfp628, Zfp580, Zfp954, Gm44697, Trim28, Kptn, Prkd2, Calm3, Eml2, Gm44659, Zfp180, Zfp111, Plaur, Pou2f2, Tgfb1,
Zfp60, Fbl, ENSMUSG00000109015, Supt5, Paf1, Med29, Hnrnpl, Zfp420, Zfp14, Zfp82, Zbtb32, Lsr, Fam187b, Hpn, Uri1, Ctu1, ENSMUSG00000108783, Klk8, 2310002F09Rik, Josd2, Pold1, Akt1s1, Mir707, ENSMUSG00000076036, Fut2,
Grin2d, Nomo1, Tmem86a, Gm45474, Fancf, Tubgcp5, Mir344, Mir6416, 1810008I18Rik, Mir7057, Adamts17, ENSMUSG00000108778, ENSMUSG00000087896, Agbl1, Det1, ENSMUSG00000108791, ENSMUSG00000108616, Zfp710, Gm45206, Blm, Ramac, Zfand6, Tmem126a, Gm44907, Gm22226,
Rsf1, Aamdc, Gm44980, Plekhb1, Anapc15, Lamtor1, Tomt, Xntrpc, Xndc1, Trim6, Hpx, Gm22504, Ipo7, Zfp143, ENSMUSG00000073867, Gm44652, Coq7, Uqcrc2, Gm45112, Polr3e, Cog7, Gm44987, Il4ra, Tufm, Cln3,
Ypel3, ENSMUSG00000055323, Aldoa, Zfp764, Zfp688, Fbrs, Orai3, Gm10584, Gm15582, Urah, Rplp2, Syt8, Nap1l4, Nadsyn1, Dhcr7, Cttn, Gm14376, Insr, Cers4, Gm7461, Gm6410, Arglu1, Mir7654, Kbtbd11, Nek5,
Letm2, ENSMUSG00000043794, Ash2l, Rnf170, Hook3, Gm45692, Brf2, Tlr3, Gm45542, Snx25, Gm15634, Cfap97, Slc25a4, Rwdd4a, Trappc11, Cdkn2aip, E030037K01Rik, Galnt7, Galntl6, Clcn3, Pbx4, Tm6sf2, Upf1, Pik3r2, ENSMUSG00000100691,
Rpl18a, Tmem184c, 1700092C02Rik, Lsm6, Ndufb7, Pkn1, Ddx39a, Adgre5, D8Ertd738e, Yju2b, Trir, Fbxw9, A230103J11Rik, Lonp2, Heatr3, ENSMUSG00000055968, Mir7071, Brd7, Rbl2, Csnk2a2, Elmo3, Mlkl, Znrf1, ENSMUSG00000088428, Gm23677,
Maf, Gins2, ENSMUSG00000097773, Cox4i1, Emc8, Gm27021, Cdk10, Afg3l1, Gm45890, Taf5l, Trim67, Tsnax, Mir21c, Nrp1, Mir1903, Gm10717, Dcun1d5, Dync2h1, Maml2, Mtmr2, Gm47535, Ppan, Rp9, Herpud2, Gm29642,
Zbtb44, Gm27201, Gm27240, Ei24, Pknox2, AW551984, Gramd1b, Gm16096, Nectin1, Hinfp, Gm48719, Cd3e, A830035O19Rik, ENSMUSG00000080401, Htr3a, Bco2, Pih1d2, Nkapd1, 4930550C14Rik, Slc35f2, Dnaja4, Fam219b, ENSMUSG00000097445, Adpgk, Hexa,
Gm5122, ENSMUSG00000111180, Kif23, Snapc5, Map2k1, Rab11a, Ints14, Igdcc3, Ppib, Herc1, Fam81a, Cgnl1, Rsl24d1, ENSMUSG00000103794, Cdc50a, 4930429F24Rik, Ttk, Gm48832, Mthfs, U2surp, Gm28424, Pik3cb, Amotl2, Pik3r4, Dusp7,
Rad54l2, Nprl2, Cyb561d2, Naa80, Rhoa, Tcta, Dhx30, Lrrfip2, ENSMUSG00000089718, Pdcd6ip, Glb1, Tmppe, Cnot10, Cmtm7, Gpd1l, Gm4668, Gorasp1, Ttc21a, Slc25a38, Ulk4, ENSMUSG00000110863, Zfp445, Lztfl1, Ppp2r3d, Syp,
Pim2, Zfp182, Nkap, Tex13c1, Smarca1, Zfp280c, Fmr1, ENSMUSG00000098736, Tmem185a, Mtm1, Mtmr1, Las1l, Igbp1, Med12, Zmym3, Taf9b, ENSMUSG00000081395, ENSMUSG00000082939, Gm14882, Cenpi, Zmat1, Acsl4, Syap1, Fancb, Mospd2,
Msl3, Sox17, Gm37587, Gm38372, ENSMUSG00000097797, Snord87, Cspp1, Lactb2, Gm36947, Rdh10, Kcnq5, Phf3, Imp4, Vma22, Neurl3, Ankrd39, ENSMUSG00000102650, Rnf149, ENSMUSG00000097083, ENSMUSG00000102985, Gm38070, Slc9a4, Gm35801, Gm29610, Tex30,
Nabp1, Stk17b, Sf3b1, Mars2, Plcl1, Sgo2a, Ndufb3, Hycc2, Gm20257, ENSMUSG00000099719, Nrp2, ENSMUSG00000086836, Rpe, Ikzf2, ENSMUSG00000093956, Rpl37a, Cxcr1, Mir375, Cnppd1, Retreg2, Ankzf1, Atg9a, Dnajb2, Gmppa, Gm38062,
Sp110, Gm16094, Sp140, ENSMUSG00000087538, Inpp5d, Rab17, Gm28382, Asb1, Capn10, Gpr35, Ing5, Gm7967, ENSMUSG00000100457, Ccnt2, 2900009J06Rik, Zranb3, R3hdm1, Dyrk3, Lemd1, Etnk2, ENSMUSG00000096712, Ipo9, ENSMUSG00000097113, ENSMUSG00000104145, ENSMUSG00000102095,
Gm38238, Tsen15, Smg7, Shcbp1l, Rgs8, Ier5, Abl2, Ralgps2, ENSMUSG00000101905, Cryzl2, Gm22357, Tnfsf4, 2810442N19Rik, ENSMUSG00000066752, Atp1b1, Mpc2, Dcaf6, Creg1, Gm16565, Mpz, Sdhc, Ppox, Pfdn2, Nit1, Cd48,
ENSMUSG00000103083, 4933439K11Rik, Ifi213, Ifi203, Exo1, Akt3, Drc8, Pycr2, Ccdc121rt1, Lbr, Srp9, Taf1a, Hhipl2, ENSMUSG00000104022, Gm38332, Eprs1, Gm2061, Spata17, Gpatch2, Smyd2, Hhat, ENSMUSG00000100872, Gm37942, Cd46, Gm21781,
Syne1, Pcmt1, ENSMUSG00000111165, Gm31904, Utrn, Phactr2, Gm48843, Myb, Tbpl1, LOC139637970, Gm47508, Tspyl4, Fyn, Gm16364, Zbtb24, Sesn1, Afg1l, Ostm1, ENSMUSG00000086428, Sec63, Gm48671, Prdm1, Gm47392, Hace1, ENSMUSG00000112212,
ENSMUSG00000112843, Gja1, Lims1, Anapc16, Ascc1, Sgpl1, Gm28447, Sar1a, ENSMUSG00000112581, Fam241b, Ddx21, Gm47257, Stox1, Nrbf2, Zfp365, Cabin1, Ddt, Chchd10, Pcnt, Pcbp3, Adarb1, Rrp1, ENSMUSG00000055704, Rnf126, Arhgap45,
Gpx4, Cbarp, Pwwp3a, Dazap1, Apc2, Abhd17a, Mob3a, Izumo4, Dot1l, Sgta, Zbtb7a, Apba3, Fzr1, Smim24, Celf5, BC025920, AU041133, Hcfc2, Slc41a2, Aldh1l2, 1500009L16Rik, Gm37908, Ascl4, 4930486F22Rik, Scyl2,
1500026H17Rik, Metap2, ENSMUSG00000087798, Cradd, Mrpl42, ENSMUSG00000112354, Galnt4, Gm48768, Rlig1, Ppfia2, Nap1l1, Gm31593, Gm26579, Cct2, Gm48435, Cdk4, ENSMUSG00000098057, Nab2, Prim1, Rnf41, Gm26347, Tcn2, Znrf3, Pgam2, H2az2,
ENSMUSG00000086839, Purb, Rab1a, Vps54, Otx1, ENSMUSG00000032985, Chac2, Gm38061, ENSMUSG00000085090, Mat2b, Slu7, Sec24a, Ube2b, Gm12204, Tcf7, Zcchc10, Kif3a, A430108G06Rik, Ccdc69, Mfap3, Fam114a2, Sap30l, 2010001A14Rik, Larp1, Cnot8,
Zfp692, Cfap144, H2bc27, Guk1, Mrpl55, 2610507I01Rik, Mprip, Tmem11, Mapk7, Prpsap2, ENSMUSG00000086677, Hs3st3b1, Cox10, ENSMUSG00000087497, Adprm, Sco1, Gas7, Stx8, Cfap52, Snord118, Gm12306, Cyb5d1, Naa38, Cd68, Zbtb4,
Kctd11, Dlg4, Asgr1, Gm21988, Rnasek, Zfp3, Dhx33, Nlrp1a, Gm57849, Zzef1, Cyb5d2, Tax1bp3, Emc6, Pafah1b1, Mettl16, Mir212, Tlcd2, Rilp, Mir3971, Inpp5k, Tlcd3a, Cpd, Coro6, Myo18a, Eral1,
Vtn, Nlk, Ccnq, Lyrm9, Gm44787, Tefm, Cct6b, Zfp830, Wfdc17, ENSMUSG00000084666, Dusp14, Tada2a, ENSMUSG00000088091, Mir21a, Ppm1e, ENSMUSG00000098925, ENSMUSG00000105115, Tspoap1, Vezf1, Gm11496, Spag9, Luc7l3, Acsf2, Kat7, Gm11520,
Gm11534, Igf2bp1, Gm29202, Gm37179, Ube2z, Gm11574, Kpnb1, Pip4k2b, Mir8102, Cwc25, Lasp1, Fbxl20, Cdk12, Gm22059, Msl1, Jup, Nt5c3b, Hspb9, Rab5c, Plekhh3, Cntnap1, Ccr10, Rnd2, ENSMUSG00000065944, Etv4,
Tmub2, Grn, ENSMUSG00000092371, Gosr2, C130046K22Rik, Snord104, Gm22711, ENSMUSG00000105884, Gm11707, Axin2, ENSMUSG00000085844, Nherf1, Nat9, Slc38a12, Grb2, Caskin2, Wbp2, Fbf1, Prpsap1, Rhbdf2, Snhg16, Snord1c, Snhg20, ENSMUSG00000088529, Mir6516,
ENSMUSG00000054418, Tmc6, Usp36, Cbx8, Reno1, Aspscr1, Slc16a3, Gm11774, Sectm1b, Narf, Rab10os, Dtnb, Rdh14, Mycn, Mir6387, Slc66a3, Adam17, Gm49586, Adi1, Dld, Atxn7l1, Snx13, Pnpla8, Gm47096, Cfl2,
ENSMUSG00000113209, Mettl28, Srp54a, Mis18bp1, ENSMUSG00000095776, Cdkl1, Atl1, Map4k5, Gm47556, Trmt5, Slc38a6, Gm8075, Hif1a, ENSMUSG00000087700, Snapc1, Gm11042, ENSMUSG00000113031, Wdr89, Syne2, Mthfd1, Gm47525, Pals1, Tmem229b, Gm47941, Ttc9,
Acot6, Aldh6a1, Lin52, Tgfb3, Gm48008, Dio2, Gm26512, Gpr65, Gm19951, Gm47207, Kcnk13, Gm10433, Gm25203, Ifi27, Gm47672, Gm2800, Slc25a29, Mir345, Mir667, ENSMUSG00000113361, Mark3, Zbtb42, Btbd6, 9230104M06Rik, Crip1,
Ighv14-2, Ighv1-58, ENSMUSG00000101814, ENSMUSG00000114030, Tasor2, Gm47884, ENSMUSG00000105580, ENSMUSG00000104750, H2ac10, H1f6, Gm11338, H3c3, BC005537, ENSMUSG00000113216, Mboat1, Foxc1, Tubb2b, Gm15908, Eci2, Cdyl, Nrn1, Rreb1, Ssr1, Slc35b3, ENSMUSG00000096932,
Mcur1, Gm34084, Phf2, ENSMUSG00000086889, Ninj1, Gm22806, Secisbp2, Syk, Gm33424, Nsd1, Cxcl14, Hnrnpa0, 1700066J03Rik, Ubqln1, Hnrnpk, Rmi1, ENSMUSG00000021557, ENSMUSG00000114526, Spata31d1e, Ptch1, 1810034E14Rik, Zfp874a, Gm38307, Krabd5, 4930525G20Rik,
Fastkd3, Mtrr, Ndufs6, Pdcd6, ENSMUSG00000112964, ENSMUSG00000114125, Cox7c, Ssbp2, AW495222, Wdr41, Gfm2, Nsa2, ENSMUSG00000114348, Ankra2, Utp15, Tnpo1, Pik3r1, Mast4, Htr1a, Smim15, Mier3, Mcidas, Gpx8, ENSMUSG00000088814, 4921509O07Rik,
Nnt, ENSMUSG00000116207, Tmem267, 3110070M22Rik, Psmd6, Thrb, Gm48781, Gng2, Dnajc9, ENSMUSG00000084942, Gm37590, Slmap, Actr8, Dcp1a, Uqcc5, Capn7, ENSMUSG00000115523, A630023A22Rik, Txndc16, Gpr137c, Fermt2, Gm49086, Tox4, Rab2b, Or10g1b,
Trdv2-2, Gm43647, Traj42, Traj41, Traj39, Traj36, Traj24, Traj23, Traj2, ENSMUSG00000076928, 4931414P19Rik, Cdh24, Gm17606, Acin1, 1700123O20Rik, Bcl2l2, Gm20521, Zfhx2, Thtpa, Dhrs4, Gzmb, Gjb2, Sap18, Mir3077, Nup58,
Mipep, Mipepos, Tnfrsf19, Spryd7, Trim13, Xkr6, Hmbox1, Esco2, Trim35, 1700001G11Rik, Bnip3l, Kctd9, Cdca2, Chmp7, Lrch1, Akap11, Vwa8, Naa16, Kbtbd6, Pcdh17, Bora, Mzt1, Klf12, ENSMUSG00000088971, 4930432J09Rik,
Ndfip2, ENSMUSG00000088802, Ghr, Fbxo4, Wdr70, Cplane1, Prlr, Gm5468, ENSMUSG00000089639, Vps13b, Gm34529, Gm49438, Eif3e, Trps1, Mir1907, Eif3h, Klhl38, Mtss1, Gm7691, Trib1, ENSMUSG00000116289, 4933427E11Rik, Jrk, Ly6k, Gm28069,
Zc3h3, Zfp623, Ccdc166, Oplah, Cyc1, Dgat1, Gpt, Gm35933, Myh9, Csf2rb, Tst, Mpst, Cyth4, Josd1, Rps19bp1, Adsl, Sgsm3, 4930483J18Rik, Ep300, ENSMUSG00000080527, ENSMUSG00000103520, Aco2, Phf5a, Pmm1, Desi1,
Smdt1, Cyp2d40, Bik, Samm50, Gm49539, Zbed4, ENSMUSG00000093831, Cimap1b, Arid2, Rapgef3, Spmip11, Gm49437, ENSMUSG00000116506, Rhebl1, Cox14, Gm16537, Atf1, Slc11a2, Eif4b, Tns2, Rarg, Espl1, Gm49479, Atf7, Hoxc5,
Hnrnpa1, Zfp597, Tfap4, Mgrn1, Anks3, Dnaaf8, Nagpa, Gm41414, Gm25805, Gm49960, Zc3h7a, Cpped1, A930007A09Rik, Gm15868, Cep20, Sdf2l1, Slc7a4, Ccdc74a, Dgcr8, Cdc45, Ufd1, Abcc5, Ap2m1, Magef1, Igf2bp2,
Dnajb11, Tbccd1, Ahsg, BC106179, Hes1, Bdh1, Gm15743, Gm46560, Gm15729, Hspbap1, Wdr5b, Gm49653, Eaf2, Tmem39a, Arhgap31, Tigit, Ccdc191, Qtrt2, Naa50, Sidt1, Spice1, Mir3081, Abhd10, Cd96, Cblb,
Rpl24, Gm28037, ENSMUSG00000102101, Senp7, Tomm70a, ENSMUSG00000097876, St3gal6, Gpr15, Arl6, 4930547E14Rik, Arl13b, Chmp2b, 4930478L05Rik, Gm49704, Urb1, Tmem50b, Dnajc28, Gart, Itsn1, Cbr3, ENSMUSG00000097768, Cldn14, Dyrk1a, Bace2, Zbtb21,
Rnaset2b, Gm49721, Rnaset2a, Gm49673, T2, Gm49959, Fam120b, Chd1, Gm5165, Lnpep, Ppp2r1a, Gm49761, Zfp54, Zfp995, Zfp994, ENSMUSG00000098164, Zfp13, Hagh, Fahd1, Spsb3, Nubp2, Mrps34, Eme2, Fam234a, Gm50295,
Uqcc2, Fkbp5, Ppil1, Gm50068, Tbc1d22b, Tmem217, Tmem217b, Gm28052, Cmtr1, Gm50245, ENSMUSG00000089622, Gm50102, Cbs, Pdxk-ps, Zfp799, Zfp952, Angptl4, Ndufa7, Rps28, Daxx, BC051226, Gpsm3, Fkbpl, Gm20461, C4b,
Nelfe, Skic2, Ltb, H2-D1, Gnl1, Prr3, H2-T24, ENSMUSG00000092612, Gm29402, ENSMUSG00000092239, Cd2ap, ENSMUSG00000089849, Hsp90ab1, Polh, Xpo5, Polr1c, Yipf3, Mrpl2, Klc4, Rrp36, Tbcc, Trerf1, Kdm4b, Micos13, Dus3l,
Khsrp, Rab31, Ralbp1, ENSMUSG00000117335, Rab12, Gm49938, Spdyaos, Gm22858, Snord53, Lclat1, Ehd3, Cebpzos, Map4k3, ENSMUSG00000054957, Eml4, Cox7a2l, Srbd1, Fbxo11, Ppp1r21, Cul2, Gm34804, ENSMUSG00000088342, Ttc39c, Gm50063, Gm49970,
Impact, E430002N23Rik, Pik3c3, Slc25a46, ENSMUSG00000092124, Mir6361, Camk4, ENSMUSG00000097710, Stard4, Reep5, Cdc23, Kdm3b, Reep2, Slc23a1, Cxxc5, ENSMUSG00000118358, Hbegf, Taf7, Pcdhgb5, Fgf1, Yipf5, Fem1c, Ap3s1, Atg12, Commd10,
ENSMUSG00000117588, Ccdc192, 1700066O22Rik, Gm50237, ENSMUSG00000114210, ENSMUSG00000118101, Chmp1b, Gm50169, Rnmt, Mims1, ENSMUSG00000117889, Mex3c, Gm17943, Elac1, D730045A05Rik, Cfap53, ENSMUSG00000088144, BC031181, Gm50313, Dym, Ctif, Ier3ip1, ENSMUSG00000117732, ENSMUSG00000087838, Nfatc1,
Gm50292, Ptgr3, Cyb5a, Fbxo15, Mrpl21, Ighmbp2, Lrp5, Tcirg1, Aldh3b1, Dpp3, Rin1, Eif1ad, Banf1, Drap1, AI837181, Neat1, Ppp2r5b, Prdx5, Trmt112, Fkbp2, Fermt3, Stip1, Stx5a, Tmem223, Hnrnpul2,
Fen1, Tmem258, Tmem216, 4930524O05Rik, Vps37c, Tmem109, Ms4a12, Ms4a6c, Ms4a6b, ENSMUSG00000100529, Ms4a6d, Dtx4, ENSMUSG00000086213, Zfp91, Gm44505, Gna14, Ostf1, Nmrk1, Tjp2, Zng1, D930032P07Rik, Gm9895, Asah2, Minpp1, Gm54639,
Ankrd22, Cep55, ENSMUSG00000069554, Noc3l, Tbc1d12, Hells, Entpd1, Zdhhc16, Exosc1, Avpi1, Gm16541, Cutc, Cox15, Hif1an, Slf2, Lzts2, Gm50196, Nolc1, Neurl1a, Slk, Add3, 1700001K23Rik, Pdcd4, Habp2, Trub1,
Prdx3, Suv39h2, Itih2, Gm37343, 8030442B05Rik, Il15ra, Rsu1, Gm13270, St8sia6, Hacd1, Skida1, ENSMUSG00000086340, Bmi1, 4921504E06Rik, Arhgap21, Gm13375, Enkur, Thnsl1, Yme1l1, Mastl, Mrpl41, Pnpla7, Tor4a, Npdc1, ENSMUSG00000086779,
Brd3, Ttf1, Med27, Rapgef1, Sptan1, Lrrc8a, ENSMUSG00000100747, ENSMUSG00000084143, Fnbp1, Bbln, Lcn2, Naif1, Hspa5, Hc, Rc3h2, Gm13470, 1700057H21Rik, Rif1, Gm13546, Acvr1c, Wdsub1, Ly75, Ifih1, Gca, Scn3a,
Scn2a, Spc25, Phospho2, Cfap210, ENSMUSG00000084794, Sp9, Lnpk, ENSMUSG00000087205, Hoxd3, Ttn, Zfp385b, Ube2e3, Itga4, Madd, Arfgap2, Ckap5, Harbi1, Atg13, Cd82, Gm10804, Gm10800, ENSMUSG00000085417, Elp4, Immp1l, Nop10,
Fsip1, Chac1, Oip5os1, Gm25857, Mapkbp1, Haus2, Lrrc57, Trp53bp1, Duoxa2, Duox2, Slc30a4, Sqor, Cops2, Dtwd1, Fam227b, Slc27a2, Itpripl1, ENSMUSG00000103957, Dusp2, Fahd2a, Zfp661, ENSMUSG00000093203, Anapc1, Chchd5, 1700020A23Rik,
ENSMUSG00000100963, Mrps26, 4930473A02Rik, Slc4a11, Adissp, ENSMUSG00000087405, Spef1, Cdc25b, AU019990, Gm38455, Ndufaf5, Esf1, Macrod2, Dstn, Zfp133-ps, Crnkl1, Cfap61, 9030622O22Rik, Thbd, Fkbp1a, ENSMUSG00000087433, Trib3, Gm14164, Defb29, Ttll9,
Snta1, Necab3, E2f1, Trp53inp2, Ggt7, Gss, ENSMUSG00000085010, Procr, Mmp24os1, Phf20, Src, Ctnnbl1, Tti1, Rprd1b, Actr5, Sack1d, Gm14267, Arfgef2, Pard6b, ENSMUSG00000080415, Rae1, Npepl1, Zfp971, Lsm14b, Psma7,
Ss18l1, Adrm1, Ogfr, Zgpat, Arfrp1, Pkia, Fabp5, Gm38335, E2f5, Prkci, Pik3ca, Actl6a, Gm37459, Cetn4, Bbs12, Gm43439, Gm42920, Mfsd8, D3Ertd751e, Sclt1, Gm30292, Spart, Tm4sf1, Wwtr1, Commd2,
Serp1, Eif2a, P2ry1, ENSMUSG00000102564, ENSMUSG00000103502, Dhx36, Gm26850, Shox2, Ppm1l, Ctso, Plrg1, Tmem131l, Rps3a1, Gm37933, Glmp, Slc25a44, Khdc4, Gm43714, Hcn3, Mir92b, Flad1, Pygo2, Chrnb2, Ube2q1, Il6ra,
Gm42809, Ints3, S100a3, S100a2, S100a4, S100a11, Selenbp2, Pogz, Pip5k1a, Lysmd1, Scnm1, Ctss, Ecm1, Rprd2, Prpf3, Gm26594, H2ac21, Gm15444, H2bc21, Gm20632, Fcgr1, ENSMUSG00000064796, Terc, Lix1l, Nudt17,
Pde4dip, Tent5c, Atp1a1, Mab21l3, Dennd2c, Gm15471, Ppm1j, Gm43331, ENSMUSG00000000562, ENSMUSG00000074344, Chil5, Kcna3, Kcna2, ENSMUSG00000106426, Gstm4, Psma5, ENSMUSG00000085102, Sars1, Gpr88, Cdc14a, Abcd3, Bcar3, Camk2d, ENSMUSG00000105550, Cfi,
Pla2g12a, Casp6, Rpl34, Gm42997, Gm42449, Gm22322, Selenof, Hs2st1, Prkacb, Dnajb4, Gm43527, Zranb2, ENSMUSG00000105834, Lrrc40, Gm43362, Gem, Ccnc, Lyrm2, Pnrc1, Dcaf12, Fancg, ENSMUSG00000087142, Glipr2, Gne, Slc25a51,
Coro2a, Rad23b, Dnajc25, ENSMUSG00000092345, Mup6, Slc31a1, Gm11209, Whrn, Tmem268, Tnfsf8, Cdk5rap2, Zdhhc21, Mllt3, Gm12631, Ifnb1, Cdkn2b, Caap1, Atg4c, Ror1, Leprot, Dnai4, Slc35d1, Gm17662, Ndc1, Lrp8,
Faf1, Gm12808, Mknk1, Faah, ENSMUSG00000028698, Mast2, Gpbp1l1, Ccdc163, Mmachc, Btbd19, Dynlt4, Kif2c, Eri3, Scmh1, Nfyc, Ppt1, Ndufs5, Inpp5b, Meaf6, Gm12932, Trappc3, Psmb2, ENSMUSG00000087575, Hdac1, Lck,
Mir8119, Fabp3, ENSMUSG00000073752, Zcchc17, Snrnp40, Mecr, Snora73a, Snhg3, Ptafr, Sytl1, Crybg2, Sh3bgrl3, Cnksr1, Gm15979, Gale, ENSMUSG00000059291, ENSMUSG00000086159, Atp13a2, Szrd1, Cplane2, ENSMUSG00000048406, Pramel12, Mfn2, Mad2l2, Exosc10,
Rere, BC039966, Wrap73, Tnfrsf14, Pank4, Gnb1, Mib2, Tmem278, Ttll10, Gm13648, Fam133b, Gm43017, Dbf4, Slc25a40, ENSMUSG00000114430, Dmtf1, Hgf, Phtf2, Tmem60, A630072M18Rik, Gsap, Hycc1, Gm18343, Ube3c, Hadha,
Hadhb, Mpv17, Zfp513, Nrbp1, Gm9970, Fndc4, Zfp512, ENSMUSG00000106950, AI839979, Gm24003, Tmem129, Tacc3, Fgfr3, Add1, Mir7036b, Grpel1, 2210406O10Rik, Mrfap1, Crmp1, Zbtb49, Lyar, Gm16014, Gm42966, Gm42983, Ncapg,
1600023N17Rik, Pcdh7, 4932441J04Rik, Rell1, Tlr1, ENSMUSG00000106768, Bend4, ENSMUSG00000097840, ENSMUSG00000106832, Dcun1d4, 1700019F05Rik, Fip1l1, Clock, Gm7467, Aasdh, Rest, Gm34648, Mob1b, Cdkl2, Ccdc158, Shroom3, ENSMUSG00000045238, 5430416N02Rik, ENSMUSG00000098711, ENSMUSG00000098793

Transcription factor: Stat3 (signal transducer and activator of transcription 3)
